PMC8058711-thnov11p5831s3.xls-Kegg down-KEGG DRUG METABOLISM
Homo sapiens, Enrichr library Rummagene signatures

Study: PMC8058711
Set type: gene sets mined from supplementary tables of open-access papers
Resource: https://rummagene.com/

Labelled down (41):
- CYP2D7 (cytochrome P450 family 2 subfamily D member 7 (gene/pseudogene))
- GSTK1 (glutathione S-transferase kappa 1)
- ALDH3A1 (aldehyde dehydrogenase 3 family member A1)
- UGT2B7 (UDP glucuronosyltransferase family 2 member B7)
- ADH5 (alcohol dehydrogenase 5 (class III), chi polypeptide)
- CYP2A13 (cytochrome P450 family 2 subfamily A member 13)
- GSTO2 (glutathione S-transferase omega 2)
- CYP2C18 (cytochrome P450 family 2 subfamily C member 18)
- GSTM5 (glutathione S-transferase mu 5)
- FMO5 (flavin containing dimethylaniline monoxygenase 5)
- CYP3A43 (cytochrome P450 family 3 subfamily A member 43)
- UGT1A6 (UDP glucuronosyltransferase family 1 member A6)
- UGT2B4 (UDP glucuronosyltransferase family 2 member B4)
- CYP1A2 (cytochrome P450 family 1 subfamily A member 2)
- CYP3A5 (cytochrome P450 family 3 subfamily A member 5)
- ALDH1A3 (aldehyde dehydrogenase 1 family member A3)
- UGT2B15 (UDP glucuronosyltransferase family 2 member B15)
- CYP2D6 (cytochrome P450 family 2 subfamily D member 6 (gene/pseudogene))
- GSTM4 (glutathione S-transferase mu 4)
- UGT2B17 (UDP glucuronosyltransferase family 2 member B17)
- UGT1A1 (UDP glucuronosyltransferase family 1 member A1)
- UGT2B11 (UDP glucuronosyltransferase family 2 member B11)
- CYP2C9 (cytochrome P450 family 2 subfamily C member 9)
- GSTM3 (glutathione S-transferase mu 3)
- MGST1 (microsomal glutathione S-transferase 1)
- CYP2A7 (cytochrome P450 family 2 subfamily A member 7)
- GSTZ1 (glutathione S-transferase zeta 1)
- ALDH3B1 (aldehyde dehydrogenase 3 family member B1)
- UGT2B28 (UDP glucuronosyltransferase family 2 member B28)
- CYP2C19 (cytochrome P450 family 2 subfamily C member 19)
- GSTM2 (glutathione S-transferase mu 2)
- GSTM1 (glutathione S-transferase mu 1)
- MGST2 (microsomal glutathione S-transferase 2)
- MGST3 (microsomal glutathione S-transferase 3)
- FMO4 (flavin containing dimethylaniline monoxygenase 4)
- GSTO1 (glutathione S-transferase omega 1)
- UGT2A3 (UDP glucuronosyltransferase family 2 member A3)
- CYP2E1 (cytochrome P450 family 2 subfamily E member 1)
- GSTP1 (glutathione S-transferase pi 1)
- UGT2B10 (UDP glucuronosyltransferase family 2 member B10)
- CYP2A6 (cytochrome P450 family 2 subfamily A member 6)
